resistance to chemicals: decreased (catechol)
Saccharomyces cerevisiae S288C, Saccharomyces Genome Database phenotype annotations

Parent terms: is a resistance to chemicals: decreased

Genes whose perturbation gives this phenotype (31):
- ILM1 (Ilm1p): null, systematic mutation set, increased sensitivity to catechol, a major cell growth inhibitor in lignocellulosic hydrolysate PMID:38450166
- IRE1 (bifunctional endoribonuclease/protein kinase IRE1): null, classical genetics, moderate increase in sensitivity to catechol, a major cell growth inhibitor in lignocellulosic hydro PMID:38450166; null, systematic mutation set, increased sensitivity to catechol, a major cell growth inhibitor in lignocellulosic hydrolysate PMID:38450166
- YFL032W: null, systematic mutation set, increased sensitivity to catechol, a major cell growth inhibitor in lignocellulosic hydrolysate PMID:38450166
- DRS2 (aminophospholipid-translocating P4-type ATPase DRS2): null, systematic mutation set, increased sensitivity to catechol, a major cell growth inhibitor in lignocellulosic hydrolysate PMID:38450166
- UME6 (DNA-binding transcriptional regulator UME6): null, classical genetics, moderate increase in sensitivity to catechol, a major cell growth inhibitor in lignocellulosic hydro PMID:38450166; null, systematic mutation set, increased sensitivity to catechol, a major cell growth inhibitor in lignocellulosic hydrolysate PMID:38450166
- GRR1 (SCF ubiquitin ligase complex subunit GRR1): null, systematic mutation set, increased sensitivity to catechol, a major cell growth inhibitor in lignocellulosic hydrolysate PMID:38450166
- TEF4 (translation elongation factor EF1B gamma): null, systematic mutation set, increased sensitivity to catechol, a major cell growth inhibitor in lignocellulosic hydrolysate PMID:38450166
- MUB1 (MYND-type zinc finger protein MUB1): null, systematic mutation set, increased sensitivity to catechol, a major cell growth inhibitor in lignocellulosic hydrolysate PMID:38450166
- ERG6 (sterol 24-C-methyltransferase): null, classical genetics, increased sensitivity to catechol, a major cell growth inhibitor in lignocellulosic hydrolysate; exh PMID:38450166; null, systematic mutation set, increased sensitivity to catechol, a major cell growth inhibitor in lignocellulosic hydrolysate PMID:38450166
- MMM1 (ERMES complex subunit MMM1): null, systematic mutation set, increased sensitivity to catechol, a major cell growth inhibitor in lignocellulosic hydrolysate PMID:38450166
- ARO2 (bifunctional chorismate synthase/riboflavin reductase): null, systematic mutation set, increased sensitivity to catechol, a major cell growth inhibitor in lignocellulosic hydrolysate PMID:38450166
- ERG2 (C-8 sterol isomerase ERG2): null, classical genetics, increased sensitivity to catechol, a major cell growth inhibitor in lignocellulosic hydrolysate PMID:38450166; null, systematic mutation set, increased sensitivity to catechol, a major cell growth inhibitor in lignocellulosic hydrolysate PMID:38450166
- PHO86 (Pho86p): null, systematic mutation set, increased sensitivity to catechol, a major cell growth inhibitor in lignocellulosic hydrolysate PMID:38450166
- GAS1 (1,3-beta-glucanosyltransferase GAS1): null, systematic mutation set, increased sensitivity to catechol, a major cell growth inhibitor in lignocellulosic hydrolysate PMID:38450166
- AGP2 (Agp2p): null, systematic mutation set, increased sensitivity to catechol, a major cell growth inhibitor in lignocellulosic hydrolysate PMID:38450166
- NUP133 (Nup133p): null, systematic mutation set, increased sensitivity to catechol, a major cell growth inhibitor in lignocellulosic hydrolysate PMID:38450166
- HAC1 (transcription factor HAC1): null, systematic mutation set, increased sensitivity to catechol, a major cell growth inhibitor in lignocellulosic hydrolysate PMID:38450166
- NHA1 (Nha1p): null, systematic mutation set, increased sensitivity to catechol, a major cell growth inhibitor in lignocellulosic hydrolysate PMID:38450166
- VMA21 (Vma21p): null, systematic mutation set, increased sensitivity to catechol, a major cell growth inhibitor in lignocellulosic hydrolysate PMID:38450166
- PKR1 (Pkr1p): null, systematic mutation set, increased sensitivity to catechol, a major cell growth inhibitor in lignocellulosic hydrolysate PMID:38450166
- MNN10 (alpha-1,6-mannosyltransferase): null, systematic mutation set, increased sensitivity to catechol, a major cell growth inhibitor in lignocellulosic hydrolysate PMID:38450166
- ZWF1 (glucose-6-phosphate dehydrogenase): null, systematic mutation set, increased sensitivity to catechol, a major cell growth inhibitor in lignocellulosic hydrolysate PMID:38450166
- VAC14 (Vac14p): null, systematic mutation set, increased sensitivity to catechol, a major cell growth inhibitor in lignocellulosic hydrolysate PMID:38450166
- VPS53 (Vps53p): null, systematic mutation set, increased sensitivity to catechol, a major cell growth inhibitor in lignocellulosic hydrolysate PMID:38450166
- VPS51 (Vps51p): null, systematic mutation set, increased sensitivity to catechol, a major cell growth inhibitor in lignocellulosic hydrolysate PMID:38450166
- YKL069W (L-methionine (R)-S-oxide reductase): null, systematic mutation set, increased sensitivity to catechol, a major cell growth inhibitor in lignocellulosic hydrolysate PMID:38450166
- RTC4 (Rtc4p): null, systematic mutation set, increased sensitivity to catechol, a major cell growth inhibitor in lignocellulosic hydrolysate PMID:38450166
- RPO41 (DNA-directed RNA polymerase): null, systematic mutation set, increased sensitivity to catechol, a major cell growth inhibitor in lignocellulosic hydrolysate PMID:38450166
- ARP6 (Arp6p): null, systematic mutation set, increased sensitivity to catechol, a major cell growth inhibitor in lignocellulosic hydrolysate PMID:38450166
- FAB1 (1-phosphatidylinositol-3-phosphate 5-kinase): null, systematic mutation set, increased sensitivity to catechol, a major cell growth inhibitor in lignocellulosic hydrolysate PMID:38450166
- AEP2 (Aep2p): null, systematic mutation set, increased sensitivity to catechol, a major cell growth inhibitor in lignocellulosic hydrolysate PMID:38450166
